Organism: Homo sapiens
Source: miEAA, GO Annotations indirect mature

microRNAs (72):
- hsa-let-7b-5p
- hsa-let-7e-5p
- hsa-miR-1246
- hsa-miR-125a-5p
- hsa-miR-125b-5p
- hsa-miR-1270
- hsa-miR-1276
- hsa-miR-1322
- hsa-miR-143-3p
- hsa-miR-143-5p
- hsa-miR-155-5p
- hsa-miR-192-5p
- hsa-miR-199a-5p
- hsa-miR-205-5p
- hsa-miR-2113
- hsa-miR-215-5p
- hsa-miR-219a-2-3p
- hsa-miR-219a-5p
- hsa-miR-22-3p
- hsa-miR-24-3p
- hsa-miR-301a-5p
- hsa-miR-323b-3p
- hsa-miR-331-3p
- hsa-miR-33a-3p
- hsa-miR-3679-3p
- hsa-miR-3692-5p
- hsa-miR-4311
- hsa-miR-4328
- hsa-miR-4446-5p
- hsa-miR-4450
- hsa-miR-454-3p
- hsa-miR-4667-5p
- hsa-miR-4683
- hsa-miR-4698
- hsa-miR-4700-5p
- hsa-miR-4731-5p
- hsa-miR-4732-5p
- hsa-miR-4782-3p
- hsa-miR-5186
- hsa-miR-5187-5p
- hsa-miR-5189-3p
- hsa-miR-544a
- hsa-miR-548e-5p
- hsa-miR-548u
- hsa-miR-5589-5p
- hsa-miR-5701
- hsa-miR-583
- hsa-miR-592
- hsa-miR-597-5p
- hsa-miR-615-3p
- hsa-miR-620
- hsa-miR-6507-5p
- hsa-miR-6751-5p
- hsa-miR-6752-5p
- hsa-miR-6766-3p
- hsa-miR-6801-3p
- hsa-miR-6803-5p
- hsa-miR-6810-3p
- hsa-miR-6826-3p
- hsa-miR-6832-5p
- hsa-miR-6835-5p
- hsa-miR-6842-5p
- hsa-miR-6857-5p
- hsa-miR-7109-3p
- hsa-miR-7110-5p
- hsa-miR-7161-5p
- hsa-miR-759
- hsa-miR-8063
- hsa-miR-8087
- hsa-miR-8089
- hsa-miR-877-3p
- hsa-miR-98-5p

microRNA set: cranial nerve development (GO:0021545)
